Organism: Drosophila melanogaster
Source: TransmiR v3, ChIP-seq

Level 1: binding at a predicted promoter (2):
- dme-bantam
- dme-mir-10404

Transcription factor: kis (kismet)
